# Colon - Colon enterocytes (cell type enriched in tissue)

Organism: Homo sapiens
Source: Human Protein Atlas

Genes (350):
A1CF, ACY3, ADGRG7, ADTRP, AGMAT, AGR2, AGR3, AKR1B10, ALPI, AMN, ANKRD40CL, ANKS4B, ANO7, AOC1, AP1M2, AQP8, ARHGEF38, ARL14, ATOH1, ATP10B, ATP2C2, B3GALT5, B3GNT3, B3GNT6, B4GALNT2,
BARX2, BCAS1, BCL2L14, BCL2L15, BEST2, BEST4, BICDL2, BIK, BNIP5, BTNL3, BTNL8, C11orf86, C1orf116, C1orf210, C3orf85, C9orf152, CA1, CA2, CA4, CA7, CAMSAP3, CAPN13, CAPN8, CAPN9, CBLC,
CCL15, CD24, CDC42BPG, CDH1, CDH17, CDHR1, CDHR2, CDHR5, CDX1, CDX2, CEACAM1, CEACAM5, CEACAM6, CEACAM7, CES3, CFTR, CGN, CHP2, CHST5, CIST1, CKMT1A, CKMT1B, CLCA1, CLCA4, CLDN3,
CLDN4, CLDN7, CLDN8, CLRN3, COL17A1, COXFA4L3, CRYBG2, CTSE, CWH43, CYP2B6, CYP2C18, CYP4F2, DDC, DMBT1, DNAJC22, DQX1, EFNA2, EHF, ELAPOR1, ELF3, ENTPD8, EPB41L4B, EPCAM, EPHA10, EPN3,
EPS8L3, ERLN, ERN2, ESRP1, ESRP2, F2RL1, FABP1, FABP2, FAM110C, FAM3D, FER1L6, FFAR4, FGFBP1, FOXA1, FOXA2, FOXA3, FRMD1, FUT3, FUT6, FXYD3, FYB2, GALNT5, GBA3, GCG, GCNT3,
GDA, GDPD2, GGT6, GJB1, GLOD5, GPA33, GPR15LG, GPRIN2, GPT, GPX2, GRHL2, GUCA2A, GUCA2B, GUCY2C, HEPACAM2, HES2, HGD, HHLA2, HMGCS2, HNF1B, HNF4A, HNF4G, HOOK1, HOXB9, HSD11B2,
HSD17B2, IGSF9, IHH, IL22RA1, ILDR1, INAVA, INSL5, IRF6, ISX, ITGB6, ITLN1, ITPKA, IYD, KDF1, KIF12, KLF5, KLK1, KLK15, KRT18, KRT19, KRT20, KRTAP13-2, LAD1, LAMB3, LEFTY1,
LGALS4, LGALS9B, LGALS9C, LIPH, LLGL2, LRIT2, LRRC19, LRRC26, LRRC31, LYPD8, MAL2, MARVELD2, MARVELD3, MEP1A, MGAM2, MISP, MNX1, MOGAT2, MOGAT3, MS4A12, MS4A8, MUC12, MUC13, MUC17, MUC2,
MUC4, MUC5B, MYH14, MYO1A, MYO5B, NAT2, NEU4, NEURL1, NGEF, NHERF4, NOX1, NR1I2, NXPE1, NXPE4, OLFM4, OTOP2, OVOL1, OVOL2, PADI2, PCK1, PDX1, PDZK1IP1, PGCKA1, PHGR1, PI3,
PIGR, PKIB, PKP3, PLA2G10, PLA2G4F, PLAC8, PLEK2, PLEKHG6, PLS1, POF1B, PPP1R14C, PPP1R14D, PRAP1, PRR15, PRR15L, PRSS16, PRSS22, PRSS3, PRSS8, PTK6, PYY, RAB19, RAB25, RASEF, RASSF6,
RBBP8NL, REG4, RETNLB, RFX6, RNF128, RNF186, RPL10L, S100A14, S100P, SACK1B, SACK1E, SACK1F, SACK1H, SCGB2A1, SCNN1A, SDC1, SDCBP2, SERINC2, SFN, SH2D6, SHD, SHH, SI, SLC13A2, SLC15A1,
SLC17A4, SLC26A2, SLC26A3, SLC27A2, SLC30A10, SLC39A5, SLC3A1, SLC44A4, SLC51B, SLC5A1, SLC6A19, SLC6A7, SLC9A2, SMIM22, SMIM24, SMIM31, SMIM32, SMPDL3B, SOWAHA, SOWAHB, SPACA4, SPDEF, SPIB, SPINK1, SPINK4,
SPINT1, SPINT2, ST14, ST6GALNAC1, STAP2, STX19, STYK1, SULT1B1, TBX10, TFCP2L1, TFF1, TINAG, TJP3, TM4SF5, TMC5, TMEM125, TMEM171, TMEM184A, TMEM238, TMEM238L, TMEM45B, TMEM72, TMEM82, TMIGD1, TMPRSS2,
TMPRSS4, TRIM15, TRIM31, TRIM40, TSPAN1, TSPAN8, TTC39A, TTLL6, TUBAL3, UGT1A1, UGT1A10, UGT1A8, UGT2A3, UGT2B15, UGT2B17, UGT2B7, UGT8, URAD, USH1C, VIL1, VIPR1, VSIG2, WNK4, XDH, ZG16
